microRNA set: IPP
Species: Homo sapiens
Database: miEAA, miRTarBase mature

microRNAs (102):
- hsa-miR-616-5p
- hsa-miR-6511b-5p
- hsa-miR-6512-3p
- hsa-miR-17-5p
- hsa-miR-4781-3p
- hsa-miR-520a-3p
- hsa-miR-483-5p
- hsa-miR-92b-3p
- hsa-miR-922
- hsa-miR-6807-5p
- hsa-miR-4696
- hsa-miR-520h
- hsa-miR-508-5p
- hsa-miR-4722-3p
- hsa-miR-6747-3p
- hsa-miR-520d-3p
- hsa-miR-150-5p
- hsa-miR-302c-3p
- hsa-miR-6720-5p
- hsa-miR-520b-3p
- hsa-miR-7107-5p
- hsa-miR-4293
- hsa-miR-32-5p
- hsa-miR-6727-3p
- hsa-miR-372-3p
- hsa-miR-302b-3p
- hsa-miR-4291
- hsa-miR-367-3p
- hsa-miR-1303
- hsa-miR-6827-3p
- hsa-miR-20b-5p
- hsa-miR-519d-3p
- hsa-miR-1306-5p
- hsa-miR-552-3p
- hsa-miR-542-3p
- hsa-miR-302e
- hsa-miR-4252
- hsa-miR-92a-3p
- hsa-miR-7703
- hsa-miR-197-3p
- hsa-miR-651-5p
- hsa-miR-1207-3p
- hsa-miR-5193
- hsa-miR-4731-5p
- hsa-miR-106a-5p
- hsa-miR-761
- hsa-miR-4463
- hsa-miR-3619-5p
- hsa-miR-520c-3p
- hsa-miR-1976
- hsa-miR-372-5p
- hsa-miR-373-5p
- hsa-miR-6809-5p
- hsa-miR-302d-3p
- hsa-miR-21-5p
- hsa-miR-1234-3p
- hsa-miR-4765
- hsa-miR-302a-3p
- hsa-miR-6849-3p
- hsa-miR-373-3p
- hsa-miR-371a-5p
- hsa-miR-1258
- hsa-miR-5589-5p
- hsa-miR-31-5p
- hsa-miR-6832-5p
- hsa-miR-182-5p
- hsa-miR-371b-5p
- hsa-miR-6791-3p
- hsa-miR-214-3p
- hsa-miR-766-3p
- hsa-miR-3159
- hsa-miR-526b-3p
- hsa-miR-6513-3p
- hsa-miR-363-3p
- hsa-miR-1228-3p
- hsa-miR-4325
- hsa-miR-3973
- hsa-miR-520g-3p
- hsa-miR-520e-3p
- hsa-miR-498-5p
- hsa-miR-646
- hsa-miR-8062
- hsa-miR-20a-5p
- hsa-miR-193b-5p
- hsa-miR-222-3p
- hsa-miR-1236-5p
- hsa-miR-186-3p
- hsa-miR-7157-5p
- hsa-miR-4740-3p
- hsa-miR-340-3p
- hsa-miR-6744-3p
- hsa-miR-3152-3p
- hsa-miR-4310
- hsa-miR-6811-5p
- hsa-miR-6829-3p
- hsa-miR-4279
- hsa-miR-411-5p
- hsa-miR-93-5p
- hsa-miR-25-3p
- hsa-miR-106b-5p
- hsa-miR-4716-5p
- hsa-miR-4757-5p
